# congenital myopathy 29

Organism: Homo sapiens
Source: Rat Genome Database disease ontology annotations
Evidence codes: IAGP association of genotype and phenotype

A congenital myopathy characterized by hypotonia, distal joint contractures, and early respiratory and feeding difficulties that has material basis in homozygous or compound heterozygous mutation in the dystonin gene on chromosome 6p12.

Genes annotated directly (1):
- DST (dystonin): IAGP from ClinVar; IAGP from OMIM

Identifier: DOID:0061260
Synonyms: congenital myopathy 28 with contractures; congenital myopathy 29 with contractures
Parent terms: is a autosomal recessive disease; is a congenital myopathy
